Organism: Homo sapiens
Source: Enrichr library Reactome 2022
Set type: genes taking part in a curated pathway
Resource: https://reactome.org/download-data

Genes (123):
B2M, C3, CD160, CD19, CD1B, CD1C, CD1D, CD1E, CD200, CD200R1, CD22, CD226, CD247, CD300A, CD300C, CD300E, CD300LB, CD300LD, CD300LF, CD300LG, CD33, CD3D, CD3E, CD40, CD40LG,
CD81, CD8A, CD8B, CD96, CD99, CLEC1B, CLEC2D, CLEC4G, COLEC12, CRTAM, CXADR, FCGR1A, FCGR2B, FZR1, HCST, HLA-A, HLA-B, HLA-C, HLA-E, HLA-F, HLA-G, ICAM1, ICAM2, ICAM3, ICAM4,
ICAM5, IFITM1, IGLL5, ITGA4, ITGAL, ITGB1, ITGB2, ITGB7, JAML, KIR2DL2, KIR2DL3, KIR2DL4, KIR2DS1, KIR2DS2, KIR3DL1, KIR3DL2, KLRB1, KLRC1, KLRD1, KLRF1, KLRG1, KLRK1, LAIR1, LAIR2, LILRA1,
LILRA2, LILRA3, LILRA4, LILRA5, LILRA6, LILRB1, LILRB2, LILRB4, LILRB5, LOC124905743, MADCAM1, MICA, MICB, NCR1, NCR2, NCR3, NCR3LG1, NECTIN2, NPDC1, OSCAR, PIANP, PILRA, PVR, RAET1E, SELL,
SH2D1A, SH2D1B, SIGLEC1, SIGLEC10, SIGLEC11, SIGLEC12, SIGLEC5, SIGLEC6, SIGLEC7, SIGLEC8, SIGLEC9, SLAMF6, SLAMF7, TARP, TREM1, TREM2, TREML1, TREML2, TREML4, TYROBP, ULBP1, ULBP3, VCAM1

Set: Immunoregulatory Interactions Between A Lymphoid And A non-Lymphoid Cell R-HSA-198933
